Organism: Xenopus laevis
Source: Gene Ontology annotations
Aspect: molecular function
Evidence codes: IEA electronic annotation

Genes annotated directly: enables, IEA (9):
drd1c.L, drd2.S, drd2.L, drd4.S, drd1.S, drd5.S, drd5.L, drd1c.S, drd1.L

GO term: dopamine neurotransmitter receptor activity
Combining with the neurotransmitter dopamine to initiate a change in cell activity.
Identifier: GO:0004952
Parent terms: is a postsynaptic neurotransmitter receptor activity
